# succinic semialdehyde dehydrogenase deficiency

Organism: Danio rerio
Source: Alliance of Genome Resources disease annotations
Evidence codes: IEA electronic annotation

A gamma-amino butyric acid metabolism disorder that is characterized by a deficiency of succinic semialdehyde dehydrogenase resulting in elevated levels of gamma-hydroxybutyric acid.

Associated genes (1):
- aldh5a1 (aldehyde dehydrogenase 5 family, member A1 (succinate-semialdehyde dehydrogenase)): implicated via orthology, IEA based on ALDH5A1 (Hsa)

Identifier: DOID:0060175
Synonyms: 4-hydroxybutyric aciduria; 4-hydroxybutyricaciduria; GABA metabolic defect; gamma-hydroxybutyric acidemia; gamma-hydroxybutyric aciduria; SSADH
Parent terms: is a gamma-amino butyric acid metabolism disorder; is a Developmental Disabilities; is a amino acid metabolic disorder
